GO0042599 lamellar body
Homo sapiens, miEAA, miRWalk GO mature

microRNAs (10):
- hsa-miR-122-5p
- hsa-miR-378a-3p
- hsa-miR-19a-3p
- hsa-miR-151a-5p
- hsa-miR-615-3p
- hsa-miR-484
- hsa-miR-155-5p
- hsa-miR-451a
- hsa-miR-30a-5p
- hsa-miR-1227-3p
